Organism: Homo sapiens
Source: miEAA, miRWalk GO mature

microRNAs (25):
- hsa-miR-193b-3p
- hsa-miR-324-3p
- hsa-miR-1296-5p
- hsa-miR-17-5p
- hsa-miR-320a-3p
- hsa-miR-877-5p
- hsa-miR-1301-3p
- hsa-let-7b-5p
- hsa-miR-182-5p
- hsa-miR-331-3p
- hsa-miR-320b
- hsa-miR-18a-3p
- hsa-miR-335-5p
- hsa-miR-124-3p
- hsa-miR-10a-5p
- hsa-miR-877-3p
- hsa-miR-155-5p
- hsa-miR-99a-5p
- hsa-let-7d-5p
- hsa-miR-744-5p
- hsa-miR-96-5p
- hsa-miR-33b-5p
- hsa-miR-7-5p
- hsa-miR-615-3p
- hsa-miR-98-5p

microRNA set: GO0004016 adenylate cyclase activity
